Gene list: bax
Organism: Homo sapiens
Source: Harmonizome dataset GeneRIF Biological Term Annotations
Set type: biological term
Association: gene-biological term associations from literature-supported statements describing functions of genes
Measurement: association by literature curation
BCL2-associated X protein. The protein encoded by this gene belongs to the BCL2 protein family. BCL2 family members form hetero- or homodimers and act as anti- or pro-apoptotic regulators that are involved in a wide variety of cellular activities. This protein forms a heterodimer with BCL2, and functions as an apoptotic activator. This protein is reported to interact with, and increase the opening of, the mitochondrial voltage-dependent anion channel (VDAC), which leads to the loss in membrane potential and the release of cytochrome c. The expression of this gene is regulated by the tumor suppressor P53 and has been shown to be involved in P53-mediated apoptosis. Multiple alternatively spliced transcript variants, which encode different isoforms, have been reported for this gene. [provided by RefSeq, Jul 2008] (NCBI Entrez Gene Database, 581)

Genes (244):
LCMT2, KAZN, NUCLEOLIN, PARP1, RB1, ENO2, UVRAG, BAX, NOS2, CASP3, ETV4, GADD45A, TOMM22, CD40LG, MIR214, ADM, ERBB2, NES, SIRT1, IGF1, HTRA2, CKLF, HSPA5, XRCC5, HMOX1,
MTCH2, PLA2G3, OLR1, GFI1, MED19, TGFB1, IFNGR2, DNM1L, CCL21, BECN1, PINK1, NHERF1, TP73, PEG3, SST, CLU, NRP1, RAF1, CIAPIN1, CHRNA3, COX7B, CCNE1, ANXA2, GNRH1, CYCS,
SMPD1, IRF3, CAPN1, PRKCE, GNL3L, CTCF, BCL2L1, CD40, MIR34A, ID1, PRKCB, XAF1, SSTR2, TGM2, CTNNB1, SH3GLB1, CREB1, VAV1, PTEN, TIMP1, PRL, RNF144B, GSK3B, CLIC4, IL6,
IL7, CYC1, GAST, PLK1, FASLG, LCN2, PPP1R13L, CASP5, PTGES3, IL4, PAX3, VRK2, MAPK3, XRCC3, NFKB1, PTPA, MAPK14, MSH6, CERS5, CFTR, TNFSF10, BCL2, SALL2, VPS53, MFN1,
MDM2, CASP6, ABCB1, BBC3, MIR19A, DYRK1B, MOAP1, PRKCA, TP53, CDKN2A, VEGFA, PYCARD, YBX1, BAK1, NOL3, CASP1, MAP2K3, PSIP1, VDAC2, BCL2L12, MFN2, JTB, MIR365A, TP63, CCR7,
LMNA, HIF1A, BIRC3, SEPTIN7, MST1, DIABLO, PRKCZ, PON1, BCL2L11, MIR511, XRCC6, GJA1, SLC2A1, PECAM1, STAT1, TNFSF13, HSPA4, NUCKS1, PDGFB, LEP, RUNX2, EGFR, TGFBR2, TFAP2A, TNFSF13B,
XIAP, CTBP1, BCL2L10, IL7R, TPT1, ELK1, ATXN3, CASP9, SLC25A4, IGF2R, PTGS2, CTSD, COX6C, MTAP, CCND1, MSH3, H1-2, MIR663A, PSMD10, MCL1, RASSF1, AREG, ELAVL1, NR4A1, CAST,
ID3, PURA, IFI27, EIF2AK2, GRAMD4, INHBA, HSPA1A, STAR, HTATIP2, MTOR, RAC1, F2, CASP2, KCNA3, TNFRSF10A, SOD1, CYP2E1, SRC, YWHAZ, BRCA1, CDKN1A, CASP8, PIK3CG, MS4A1, BIRC5,
PRKCD, RND3, MAP4K3, ABL1, NPM1, TPPP, TNF, PPM1D, TMBIM6, BCL2A1, GPX1, DEAF1, CDKN1B, BID, PPARG, PRNP, APP, CCN4, MAPK1, ZKSCAN1, MUC1, ATR, HRAS, ERCC2, HDAC6,
KRT7, BAD, CDK1, YAP1, AKT1, CPT1A, HNRNPU, CGB3, MAP2K4, ETS1, BANP, UTRN, XRCC6P2, HEPN1, MYC, TMEM158, HSPB2, FAS, TNFRSF21
